Organism: Rattus norvegicus
Source: Alliance of Genome Resources disease annotations
Evidence codes: IEA electronic annotation; IMP mutant phenotype

Associated genes (6):
- Ctns (cystinosin, lysosomal cystine transporter): implicated, IMP PMID:35695380
- Hnf4a (hepatocyte nuclear factor 4, alpha): implicated via orthology, IEA based on Hnf4 (Dme), Hnf4a (Mmu)
- Hnf4g (hepatocyte nuclear factor 4, gamma): implicated via orthology, IEA based on Hnf4 (Dme)
- Lrp2 (LDL receptor related protein 2): implicated via orthology, IEA based on Lrp2 (Mmu)
- Slc34a1 (solute carrier family 34 member 1): implicated via orthology, IEA based on SLC34A1 (Hsa)
- Whamm (WASP homolog associated with actin, golgi membranes and microtubules): implicated via orthology, IEA based on Whamm (Mmu)

Further genes annotated to more specific terms (3):
- Ndufaf6 (NADH:ubiquinone oxidoreductase complex assembly factor 6)
- Gatm (glycine amidinotransferase)
- Ehhadh (enoyl-CoA hydratase and 3-hydroxyacyl CoA dehydrogenase)

Disease: Fanconi syndrome
A renal tubular transport disease of the proximal renal tubes characterized by glucosuria, phosphaturia, generalized aminoaciduria and HCO3 wasting.
Identifier: DOID:1062
Synonyms: adult Fanconi anemia; adult Fanconi syndrome; congenital Fanconi syndrome; De Toni-Debre-Fanconi Syndrome; deToni Fanconi syndrome; Fanconi-de-Toni syndrome
Parent terms: is a syndrome; is a renal tubular transport disease
Child terms with annotated genes: Fanconi renotubular syndrome 1 (1); Fanconi renotubular syndrome 2 (1); Fanconi renotubular syndrome 3 (1); Fanconi renotubular syndrome 4 (1); Fanconi renotubular syndrome 5 (1)
